# T cell, Liver, Liver Cancer

Organism: Homo sapiens
Source: CellMarker 2.0
Tissue: Liver
Condition: Liver Cancer

Marker genes (4):
- CD3E (CD3 epsilon subunit of T-cell receptor complex): experiment (PMID 32113157)
- CD4 (CD4 molecule): experiment (PMID 32113157)
- CD69 (CD69 molecule): experiment (PMID 32426177)
- CD8A (CD8 subunit alpha): experiment (PMID 32113157)

Cell Ontology: CL:0000084
Papers: Classification of primary liver cancer with immunosuppression mechanisms and correlation with genomic alterations. EBioMedicine 2020 (PMID 32113157) | Heterogeneity of exhausted T cells in the tumor microenvironment is linked to patient survival following resection in hepatocellular carcinoma. Oncoimmunology 2020 (PMID 32426177)
